Gene set: cdc-48.2
Organism: Caenorhabditis elegans
Source: WormEnrichr library PPI Hubs BioGRID 2018
Set type: interaction partners of the named gene

Genes (11):
atx-3, cdc-48.1, cdc-48.2, ubxn-1, ubxn-2, ubxn-3, ubxn-4, ubxn-5, ubxn-6, ufd-1, vms-1
